Organism: Mus musculus
Source: Mouse Genome Informatics, Mammalian Phenotype annotations of single-gene genotypes

Genes whose perturbation gives this phenotype (9):
- Hmx3 (H6 homeobox 3): Hmx3<tm1Ebo>/Hmx3<tm1Ebo> PMID:9389661
- Eya1 (EYA transcriptional coactivator and phosphatase 1): Eya1<bor>/Eya1<tm1Rilm> PMID:18678597
- Hoxa1 (homeobox A1): Hoxa1<tm1Ipc>/Hoxa1<tm1Ipc> PMID:11528388
- Ntn1 (netrin 1): Ntn1<Gt(IRESBetageo)1Pgr>/Ntn1<Gt(IRESBetageo)1Pgr> PMID:10654596
- Gbx2 (gastrulation brain homeobox 2): Gbx2<tm1.1Mrt>/Gbx2<tm1.1Mrt> PMID:15829521
- Fgf3 (fibroblast growth factor 3): Fgf3<tm1Mrc>/Fgf3<tm1Mrc> PMID:17855431; Fgf3<tm1.1Sms>/Fgf3<tm1.1Sms> PMID:17855431
- Fgf10 (fibroblast growth factor 10): Fgf10<tm1Wss>/Fgf10<tm1Wss> PMID:12761848
- Dlx5 (distal-less homeobox 5): Dlx5<tm1Jlr>/Dlx5<tm1Jlr> PMID:10433912; Dlx5<tm1Levi>/Dlx5<tm1Levi> PMID:10433909
- Chd7 (chromodomain helicase DNA binding protein 7): Chd7<Gt(S20-7E1)Sor>/Chd7<+> PMID:17334657; Chd7<Gt(S20-7E1)Sor>/Chd7<+> PMID:17701983

Phenotype: absent posterior semicircular canal
absence of the posterior segment of the long bony tube of the labyrinth that is involved in the sense of balance
Identifier: MP:0003163
Synonyms: aplasia of posterior semicircular canal
Parent terms: is a abnormal posterior semicircular canal morphology
